Relations of Homo sapiens TIGD6 in curated interaction databases, through Pathway Commons

TIGD6 interacts with ABCF1 (IntAct/BioGRID) [PMID 26496610]; ACSL3 (IntAct/BioGRID) [PMID 26496610]; CCDC97 (IntAct/BioGRID) [PMID 26496610]; CHAF1A (IntAct/BioGRID) [PMID 26496610]; DDX24 (BioGRID) [PMID 35864588]; DYNC2H1 (IntAct/BioGRID) [PMID 26496610]; GTF2I (IntAct/BioGRID) [PMID 28514442, 33961781]; HDGFL2 (IntAct/BioGRID) [PMID 26496610]; HERC1 (IntAct/BioGRID) [PMID 28514442, 33961781]; HNF4A (BIND) [PMID 14988562]; MAGED2 (IntAct/BioGRID) [PMID 26496610]; MAPT (IntAct/BioGRID) [PMID 26496610]; MRPL13 (IntAct/BioGRID) [PMID 26496610]; MTA1 (IntAct/BioGRID) [PMID 26496610]; MTHFR (IntAct/BioGRID) [PMID 28514442, 33961781]; NUP54 (IntAct/BioGRID) [PMID 26496610]; SNX27 (IntAct/BioGRID) [PMID 26496610]; SRA1 (IntAct/BioGRID) [PMID 26496610]; SS18L2 (IntAct/BioGRID) [PMID 26496610]; TAGLN2 (IntAct/BioGRID) [PMID 26496610]; UBE2V2 (IntAct/BioGRID) [PMID 26496610]; ZRANB2 (IntAct/BioGRID) [PMID 26496610].